Organism: Homo sapiens
Source: Probes & Drugs

Targets (5):
- CYP2C9 (cytochrome P450 family 2 subfamily C member 9): biochemical pActivity 4.6
- CYP1A2 (cytochrome P450 family 1 subfamily A member 2): biochemical pActivity 4.61
- KCNH2 (potassium voltage-gated channel subfamily H member 2): biochemical pActivity 4.37
- CYP2C8 (cytochrome P450 family 2 subfamily C member 8): biochemical pActivity 4.66
- HBB (hemoglobin subunit beta): modulator

Compound: PF-07059013
